THO complex
Candida parapsilosis CDC317, Gene Ontology annotations

The THO complex is a nuclear complex that is required for transcription elongation through genes containing tandemly repeated DNA sequences. The THO complex is also part of the TREX (TRanscription EXport) complex that is involved in coupling transcription to export of mRNAs to the cytoplasm. In S. cerevisiae, it is composed of four subunits: Hpr1p, Tho2p, Thp1p, and Mft1p, while the human complex is composed of 7 subunits.

Identifier: GO:0000347
Parent terms: is a nuclear protein-containing complex
Aspect: cellular component
Evidence codes: IEA electronic annotation

Genes annotated directly (1):
- CPAR2_209560 (uncharacterized protein): part of, IEA
